Organism: Mus musculus
Source: Gene Ontology annotations
Aspect: molecular function
Evidence codes: IMP mutant phenotype; ISO sequence orthology; ISS sequence or structural similarity

Genes annotated directly (3):
- Cd36 (CD36 molecule): enables, IMP PMID:16061696
- Fcna (ficolin A): enables, ISO
- Fcnb (ficolin B): enables, ISS; ISO

GO term: lipoteichoic acid immune receptor activity
Combining with lipoteichoic acid and transmitting the signal to initiate an innate immune response.
Identifier: GO:0070892
Parent terms: is a pattern recognition receptor activity
